microRNA set: Kras
Species: Mus musculus
Database: miEAA, miRTarBase mature

microRNAs (12):
mmu-miR-669o-3p, mmu-miR-126a-5p, mmu-miR-495-3p, mmu-miR-143-3p, mmu-miR-155-5p, mmu-miR-17-5p, mmu-miR-7b-5p, mmu-miR-145a-5p, mmu-miR-669a-3-3p, mmu-miR-223-3p, mmu-miR-1192, mmu-miR-669a-3p
